Disease: Severe early-childhood-onset retinal dystrophy
Species: Homo sapiens
Database: Orphanet rare diseases and associated genes
Description: Severe early childhood onset retinal dystrophy (SECORD) is an inherited retinal dystrophy characterized by a severe congenital night blindness, progressive retinal dystrophy and nystagmus. Best corrected visual acuity can reach 0.3 in the first decade of life and can pertain well into the second decade of life. Blindness is often complete by the age of 30 years.
Identifier: ORPHA:364055
Parent terms: is a Rare genetic isolated progressive generalized retinal disorder; is a Rare isolated progressive generalized retinal disorder

Associated genes (9):
- ALMS1 (ALMS1 centrosome and basal body associated protein): disease-causing germline mutation(s), PMID:40294858
- CABP4 (calcium binding protein 4): disease-causing germline mutation(s), PMID:40294858
- KCNJ13 (potassium inwardly rectifying channel subfamily J member 13): disease-causing germline mutation(s), PMID:40294858
- LCA5 (lebercilin LCA5): disease-causing germline mutation(s), PMID:23946133
- LRAT (lecithin retinol acyltransferase): disease-causing germline mutation(s), PMID:22570351
- OTX2 (orthodenticle homeobox 2): disease-causing germline mutation(s), PMID:40294858
- PRPH2 (peripherin 2): disease-causing germline mutation(s), PMID:23847139
- RPE65 (retinoid isomerohydrolase RPE65): disease-causing germline mutation(s)
- SPATA7 (spermatogenesis associated 7): disease-causing germline mutation(s), PMID:21310915
